# histone H3T3 kinase activity

Organism: Sus scrofa
Source: Gene Ontology annotations
Aspect: molecular function
Evidence codes: IBA biological aspect of ancestor; IEA electronic annotation

Catalysis of the reaction: histone H3-threonine (position 3) + ATP = histone H3-phosphothreonine (position 3) + ADP. This reaction is the addition of a phosphate group to the threonine residue at position 3 of histone H3.

Genes annotated directly (1):
- HASPIN (histone H3 associated protein kinase): enables, IBA; IEA

Identifier: GO:0072354
Synonyms: histone H3-T3 kinase activity; histone kinase activity (H3-T3 specific); histone threonine kinase activity (H3-T3 specific); histone-threonine kinase activity (H3-T3 specific)
Parent terms: is a protein serine/threonine kinase activity; is a histone H3 kinase activity
